negative regulation of B cell proliferation (GO:0030889)
Rattus norvegicus, miEAA, GO Annotations indirect mature

microRNAs (11):
- rno-miR-21-3p
- rno-miR-145-5p
- rno-miR-351-5p
- rno-miR-26a-5p
- rno-miR-144-3p
- rno-miR-216a-5p
- rno-miR-132-3p
- rno-miR-21-5p
- rno-miR-26b-5p
- rno-miR-210-5p
- rno-miR-212-3p
